Lobeline sulfate
Homo sapiens, DSigDB

Evidence: text mining of abstracts

Genes named with it (3):
- CYP2C8 (cytochrome P450 family 2 subfamily C member 8): PMID 25104199, 24085358, 23027621, 20521779, 23692359
- MCHR2 (melanin concentrating hormone receptor 2): PMID 22464872, 23971010, 25097551, 20671083, 23442400
- OPTN (optineurin): PMID 20337880, 20337880, 22996032, 24921056, 23629517, 23629517
